autosomal recessive spinocerebellar ataxia 32
Caenorhabditis elegans, Alliance of Genome Resources disease annotations

An autosomal recessive cerebellar ataxia characterized by onset of gait ataxia in the second or third decade of life that has material basis in homozygous or compound heterozygous mutation in the PRDX3 gene on chromosome 10q26.

Identifier: DOID:0070413
Synonyms: SCAR32
Parent terms: is a autosomal recessive cerebellar ataxia
Evidence codes: IEA electronic annotation

Associated genes (1):
- prdx-3 (putative peroxiredoxin prdx-3): implicated via orthology, IEA based on PRDX3 (Hsa), Prx3 (Dme), prdx3 (Dre)
